# pak

Organism: Homo sapiens
Source: Harmonizome dataset Phosphosite Textmining Biological Term Annotations
Set type: biological term
Association: protein-biological term associations by occurrence of biological term in abstracts of publications describing phosphosite on protein
Measurement: association by text-mining

Genes (57):
- AKT1 (AKT serine/threonine kinase 1)
- ARHGAP15 (Rho GTPase activating protein 15)
- ARHGDIA (Rho GDP dissociation inhibitor alpha)
- ARHGEF2 (Rho/Rac guanine nucleotide exchange factor 2)
- ARHGEF7 (Rho guanine nucleotide exchange factor 7)
- AURKA (aurora kinase A)
- BAD (BCL2 associated agonist of cell death)
- CALD1 (caldesmon 1)
- CAMK2A (calcium/calmodulin dependent protein kinase II alpha)
- CASP1 (caspase 1)
- CASP7 (caspase 7)
- CDC42 (cell division cycle 42)
- CFL1 (cofilin 1)
- CREB1 (cAMP responsive element binding protein 1)
- CRK (CRK proto-oncogene, adaptor protein)
- CTBP1 (C-terminal binding protein 1)
- CTTN (cortactin)
- DOK2 (docking protein 2)
- ERBB2 (erb-b2 receptor tyrosine kinase 2)
- FOXO1 (forkhead box O1)
- GIT1 (GIT ArfGAP 1)
- GIT2 (GIT ArfGAP 2)
- GNAZ (G protein subunit alpha z)
- GSK3B (glycogen synthase kinase 3 beta)
- JUN (Jun proto-oncogene, AP-1 transcription factor subunit)
- LIMK1 (LIM domain kinase 1)
- MAP2K1 (mitogen-activated protein kinase kinase 1)
- MAP3K1 (mitogen-activated protein kinase kinase kinase 1)
- MAPK1 (mitogen-activated protein kinase 1)
- MAPK14 (mitogen-activated protein kinase 14)
- MAPK3 (mitogen-activated protein kinase 3)
- MAPK6 (mitogen-activated protein kinase 6)
- MYL9 (myosin light chain 9)
- NF2 (NF2, moesin-ezrin-radixin like (MERLIN) tumor suppressor)
- NRGN (neurogranin)
- PAK1 (p21 (RAC1) activated kinase 1)
- PAK2 (p21 (RAC1) activated kinase 2)
- PAK3 (p21 (RAC1) activated kinase 3)
- PAK4 (p21 (RAC1) activated kinase 4)
- PAK5 (p21 (RAC1) activated kinase 5)
- PDPK1 (3-phosphoinositide dependent protein kinase 1)
- PGAM1 (phosphoglycerate mutase 1)
- PLK1 (polo like kinase 1)
- PPP1R12A (protein phosphatase 1 regulatory subunit 12A)
- PPP1R14A (protein phosphatase 1 regulatory inhibitor subunit 14A)
- PTK2 (protein tyrosine kinase 2)
- PTK2B (protein tyrosine kinase 2 beta)
- PXN (paxillin)
- RAC1 (Rac family small GTPase 1)
- RAF1 (Raf-1 proto-oncogene, serine/threonine kinase)
- RHOU (ras homolog family member U)
- RPS6KA1 (ribosomal protein S6 kinase A1)
- SRC (SRC proto-oncogene, non-receptor tyrosine kinase)
- STMN1 (stathmin 1)
- SYN1 (synapsin I)
- VASP (vasodilator stimulated phosphoprotein)
- VIM (vimentin)
